central nervous system vascular element
Mus musculus, Alliance of Genome Resources curated wild-type expression

Identifier: EMAPA:35208
Parent terms: is a vascular element; part of central nervous system
Child terms with annotated genes: brain vascular element (180); future spinal cord vascular element (5); spinal cord vascular element (22)
Aspect: anatomical structure

Genes expressed here (10):
- Adgra2 (adhesion G protein-coupled receptor A2): (TS17, RNA in situ) PMID:21282641; (TS20, RNA in situ) PMID:21282641
- Cav1 (caveolin 1, caveolae protein): (TS23, immunohistochemistry) PMID:11748292
- Ccm2 (cerebral cavernous malformation 2): (TS28, RNA in situ) PMID:16455310
- Emcn (endomucin): (TS19, immunohistochemistry) PMID:19386662
- Lsr (lipolysis stimulated lipoprotein receptor): (TS21, immunohistochemistry) PMID:25753034
- Nsun2 (NOL1/NOP2/Sun domain family member 2): (TS17, RNA in situ) PMID:23816522
- Nsun7 (NOL1/NOP2/Sun domain family, member 7): (TS17, RNA in situ) PMID:23816522
- Pald1 (phosphatase domain containing, paladin 1): (TS28, knock-in reporter) PMID:22354871; (TS22, immunohistochemistry) PMID:22354871; 1 more
- Pdcd10 (programmed cell death 10): (TS28, RNA in situ) PMID:16455310
- Tec (tec protein tyrosine kinase): (TS26, RNA in situ) PMID:9419413

Further genes annotated to more specific terms (187):
Abcg1, Acadl, Acta2, Acvrl1, Adamts1, Add3, Adgrb1, Adgrf5, Adgrl4, Ahsp, Alas2, Angptl4, Anxa2, Anxa3, Anxa5, Anxa6, Apcdd1, Arc, Arf6, Arhgap29, Arhgap31, Bgn, Bsg, Ca2, Casp8,
Ccm2l, Ccnb1, Ccnb2, Ccnd2, Cd34, Cd81, Cd9, Cdc20, Cdh5, Cdk1, Cdkn1a, Cdkn2a, Cldn5, Cnn2, Col15a1, Col18a1, Col3a1, Col4a1, Col5a2, Creb3l2, Cspg4, Csrp1, Csrp2, Ctnna1, Dag1,
Dbp, Dlk1, Dok4, Dusp3, Dusp6, Efna1, Egfl7, Elk3, Emp1, Epas1, Ephb4, Ets1, F8, Fermt2, Fermt3, Fkbp10, Fktn, Fli1, Flt1, Flvcr2, Fn1, Foxc1, Foxf2, Foxo1, Foxq1,
Fzd10, Fzd6, Gdpd2, Gja5, Gnai2, Gng11, Grb10, H2ac25, H2az1, H4c9, Hilpda, Hmgb2, Homer1, Homer2, Homer3, Id1, Id3, Ifngr1, Igf2, Igf2r, Itga4, Itgav, Itgb1, Itm2a, Itm2b,
Jam2, Jup, Kdr, Kif20a, Kitl, Klf2, Lama4, Lamb1, Lamb2, Lamc1, Lef1, Lhfpl2, Lims1, Lmo2, Ly86, Lyn, Mcam, Mest, Mir451a, Myh11, Myh9, Mylip, Myo1c, Nherf2, Nid1,
Nos3, Notch4, Nptn, Nrarp, Nrros, Nwd1, Ocln, Ostf1, Parvb, Pdgfrb, Pdzrn3, Pecam1, Pfkp, Pgf, Plagl1, Plat, Plk2, Plod1, Plpp3, Plxdc2, Prdx1, Prnp, Ptprg, Ralb, Ramp2,
Rasip1, Serpinh1, Slc2a1, Slc40a1, Slc43a3, Slc4a1, Slc7a1, Slco1c1, Sparc, Sparcl1, Spry4, Stab1, Stmn2, Stra6, Tagln2, Tbx18, Tbx2, Tcn2, Tek, Tfpi, Tgfb1i1, Thbd, Tie1, Tjp1, Tlr3,
Tmed10, Tmsb4x, Top2a, Txn1, Txnip, Uqcc3, Vegfa, Vim, Vtn, Vwf, Wls, Wwtr1
